Relations of Homo sapiens TMEM151B in curated interaction databases, through Pathway Commons

TMEM151B interacts with YAP1 (IntAct/BioGRID) [PMID 35044719].